Organism: Homo sapiens
Source: Harmonizome dataset DISEASES Text-mining Gene-Disease Association Evidence Scores
Set type: disease
Association: gene-disease associations from automated text-mining of biomedical literature
Measurement: association by text-mining

Genes (19):
- LHB (luteinizing hormone subunit beta)
- ACRV1 (acrosomal vesicle protein 1)
- SH3BP5 (SH3 domain binding protein 5)
- POMC (proopiomelanocortin)
- NCOA1 (nuclear receptor coactivator 1)
- GAP43 (growth associated protein 43)
- NOTCH1 (notch receptor 1)
- MMP3 (matrix metallopeptidase 3)
- MMP1 (matrix metallopeptidase 1)
- CCL20 (C-C motif chemokine ligand 20)
- NGFR (nerve growth factor receptor)
- CD68 (CD68 molecule)
- LTA (lymphotoxin alpha)
- MMP14 (matrix metallopeptidase 14)
- MMP2 (matrix metallopeptidase 2)
- TNKS (tankyrase)
- CALCA (calcitonin related polypeptide alpha)
- TIMP2 (TIMP metallopeptidase inhibitor 2)
- IGF2 (insulin like growth factor 2)

Gene set: frozen shoulder
